# heparan sulfate biosynthesis (late stages)

Organism: Mus musculus
Source: MouseCyc, ConsensusPathDB

Genes (21):
- A4gnt (alpha-1,4-N-acetylglucosaminyltransferase)
- B3gnt7 (UDP-GlcNAc:betaGal beta-1,3-N-acetylglucosaminyltransferase 7)
- Ext1 (exostosin glycosyltransferase 1)
- Ext2 (exostosin glycosyltransferase 2)
- Extl1 (exostosin-like glycosyltransferase 1)
- Extl2 (exostosin-like glycosyltransferase 2)
- Extl3 (exostosin-like glycosyltransferase 3)
- Gcnt1 (glucosaminyl (N-acetyl) transferase 1, core 2)
- Gcnt2 (glucosaminyl (N-acetyl) transferase 2)
- Gcnt3 (glucosaminyl (N-acetyl) transferase 3, mucin type)
- Hs3st1 (heparan sulfate (glucosamine) 3-O-sulfotransferase 1)
- Hs3st2 (heparan sulfate (glucosamine) 3-O-sulfotransferase 2)
- Hs3st3a1 (heparan sulfate (glucosamine) 3-O-sulfotransferase 3A1)
- Hs3st3b1 (heparan sulfate (glucosamine) 3-O-sulfotransferase 3B1)
- Hs3st4 (heparan sulfate (glucosamine) 3-O-sulfotransferase 4)
- Hs3st5 (heparan sulfate (glucosamine) 3-O-sulfotransferase 5)
- Hs3st6 (heparan sulfate (glucosamine) 3-O-sulfotransferase 6)
- Ndst1 (N-deacetylase/N-sulfotransferase (heparan glucosaminyl) 1)
- Ndst2 (N-deacetylase/N-sulfotransferase (heparan glucosaminyl) 2)
- Ndst3 (N-deacetylase/N-sulfotransferase (heparan glucosaminyl) 3)
- Ndst4 (N-deacetylase/N-sulfotransferase (heparin glucosaminyl) 4)
